# Biological oxidations

Organism: Homo sapiens
Source: Harmonizome dataset Reactome Pathways 2014
Set type: pathway

Genes (174):
ACSM1, ACSM2A, ACSM2B, ACSM4, ACSM5, ACSS1, ACSS2, ACY1, ACY3, ADH1A, ADH1B, ADH1C, ADH4, ADH6, ADH7, AHCY, AKR7A2, AKR7A3, AKR7L, ALDH1A1, ALDH2, BPNT1, CNDP2, COMT, CYP11A1,
CYP11B1, CYP11B2, CYP17A1, CYP19A1, CYP1A1, CYP1A2, CYP1B1, CYP21A2, CYP24A1, CYP26A1, CYP26B1, CYP26C1, CYP27A1, CYP27B1, CYP2A13, CYP2A6, CYP2A7, CYP2B6, CYP2C18, CYP2C19, CYP2C8, CYP2C9, CYP2D6, CYP2E1, CYP2F1,
CYP2J2, CYP2R1, CYP2S1, CYP2U1, CYP2W1, CYP39A1, CYP3A4, CYP3A43, CYP3A5, CYP3A7, CYP46A1, CYP4A11, CYP4A22, CYP4B1, CYP4F11, CYP4F12, CYP4F2, CYP4F22, CYP4F3, CYP4F8, CYP51A1, CYP7A1, CYP7B1, CYP8B1, DPEP1,
DPEP2, DPEP3, FDX1, FDX2, FDXR, FMO1, FMO2, FMO3, GCLC, GCLM, GGCT, GGT1, GGT2P, GGT3P, GGT5, GGT6, GGT7, GLYAT, GLYATL1, GLYATL2, GSS, GSTA1, GSTA2, GSTA3, GSTA4,
GSTA5, GSTM1, GSTM2, GSTM3, GSTM4, GSTM5, GSTO1, GSTO2, GSTP1, GSTT1, GSTT2, GSTT2B, GSTZ1, HPGDS, MAOA, MAOB, MAT1A, MAT2A, MAT2B, MGST1, MGST2, MGST3, MTR, MTRR, NAT1,
NAT2, NCOA1, NCOA2, NNMT, NR1H4, OPLAH, PAOX, PAPSS1, PAPSS2, POMC, PTGIS, PTGS1, RXRA, SLC26A1, SLC26A2, SLC35B2, SLC35B3, SLC35D1, SMOX, SULT1A1, SULT1A2, SULT1A3, SULT1B1, SULT1C2, SULT1C4,
SULT1E1, SULT2A1, SULT2B1, SULT4A1, TBXAS1, TPMT, UGDH, UGP2, UGT1A1, UGT1A3, UGT1A4, UGT1A5, UGT1A6, UGT1A7, UGT1A8, UGT1A9, UGT2A1, UGT2B10, UGT2B11, UGT2B15, UGT2B17, UGT2B28, UGT2B4, UGT2B7

Link: http://www.reactome.org/PathwayBrowser/#/R-HSA-211859
